microRNA set: multivesicular body organization
Species: Homo sapiens
Database: miEAA, miRPathDB GO Biological process mature

microRNAs (1):
hsa-miR-296-5p
